Organism: Homo sapiens
Source: miEAA, miRTarBase mature

microRNAs (17):
- hsa-miR-93-5p
- hsa-miR-204-5p
- hsa-miR-5685
- hsa-miR-4755-5p
- hsa-miR-6769a-3p
- hsa-miR-5006-3p
- hsa-miR-5088-3p
- hsa-miR-221-3p
- hsa-miR-623
- hsa-miR-3938
- hsa-miR-6826-3p
- hsa-miR-211-5p
- hsa-miR-6756-3p
- hsa-miR-3127-3p
- hsa-miR-3157-5p
- hsa-miR-4690-3p
- hsa-miR-155-5p

microRNA set: UBE2J1
